# NONMMUG031604

Organism: Mus musculus
Source: miEAA, NPInter mature

microRNAs (11):
- mmu-miR-532-5p
- mmu-miR-25-3p
- mmu-miR-363-3p
- mmu-miR-32-5p
- mmu-miR-92a-3p
- mmu-miR-301a-3p
- mmu-miR-92b-3p
- mmu-miR-433-3p
- mmu-miR-6341
- mmu-miR-367-3p
- mmu-miR-5127
